Organism: Homo sapiens
Source: Harmonizome dataset WikiPathways Pathways 2024
Set type: pathway
Association: protein-pathway associations from curated pathways
Measurement: association by literature curation

Genes (9):
ACACB ACACA PCCB PC MCCC1 PCCA MCCC2 BTD HLCS

Gene set: Biotin metabolism including IMDs
Link: https://www.wikipathways.org/pathways/WP5031.html
